HP_LIMB_JOINT_CONTRACTURE
Homo sapiens, MSigDB 2026.2.Hs, Human Phenotype Ontology

Limb joint contracture. A contracture (chronic loss of joint motion due to structural changes in muscle, tendons, ligaments, or skin) that prevent normal movement of one or more joints of the limbs. [https://orcid.org/0000-0002-0736-9199]

Exact source: HP:0003121

Members (517):
SVIL, ALX1, KIF21A, MECR, SLC39A14, SCYL2, HES7, DDHD2, CILK1, RAB23, IPO8, ACTG2, WNT7A, PTH1R, ALDH3A2, ITGA7, NAA10, FUS, ERLIN1, LAGE3, ABCD1, FGFR3, GARS1, PLAAT3, TBC1D2B,
NFATC2, HSPG2, B3GAT3, SLC18A3, OTUD6B, ZDHHC9, COG8, NOG, LMBR1, ORC1, KCNK9, KIF5A, ADSS1, SGCG, EMG1, SLC6A9, ABCC8, PHGDH, TGM1, TELO2, GMPPB, ARID1B, ERCC2, ARPC4, FLNA,
TARDBP, FBXW11, PIGN, SLC1A4, POLR3A, RARS2, TRPV4, SHH, HSPB1, SPG11, SNRPB, UBAP2L, AMER1, UFC1, NXN, MAGEL2, SMC1A, RSPO2, FERMT1, DPM1, MEG3, MYO9A, BCR, TWIST2, FZD2,
LAMA2, PIEZO2, TP53RK, MYH3, CYP4F22, MAP3K7, ERCC8, SLC35A2, RMRP, ESCO2, CCN2, TGFB3, FAT4, BAG3, CDC45, LUZP1, ADAMTS3, KLHL9, MMP23B, TTN, ERCC6, SOX9, ADAT3, SMAD3, ORC6,
GNE, SLC29A3, CNTNAP1, FILIP1, PDGFRB, NGLY1, TOR1AIP1, ZNF407, FBXO22, DDR2, MED12, XPO1, UBE4B, SCARF2, CHST3, TPM2, C18orf32, REEP1, ADAMTSL2, GNB2, COL1A1, ABCA12, PI4KA, MMP1, COL6A2,
CRKL, SLC26A2, PDX1, SORD, LBR, COL11A1, TBX3, HACD1, SLC6A1, COX11, MYBPC1, ITGB4, TGDS, SLC4A10, BIN1, TPM3, KCNJ11, DLL3, H4C9, COL6A3, GRIN1, NSD1, GLI3, TBX15, MYL1,
ALOXE3, RBM28, GJA1, SDHAF1, ERCC1, CACHD1, ERCC4, ADGRG6, CUL4B, DMD, PNPT1, HOXD13, HNRNPA2B1, PEX1, PPP2R5D, ABCC9, CLCF1, PLOD3, NUP88, PTDSS1, ARX, UBQLN2, C19orf12, UPF3B, CRLF1,
ABHD12, XYLT1, HNRNPA1, LMX1B, MARS1, COL7A1, GNPNAT1, FGD1, NSUN2, PQBP1, RNU4ATAC, ZMPSTE24, MMP2, MAFB, PAX3, FKBP10, NR4A2, PTRH2, TLK2, NEDD4L, HRAS, BORCS8, TOR1A, CAV1, GCK,
NEB, NLRP3, PIGL, BCL11A, CDC6, OCRL, TUBA1A, TGFBR2, HEXB, MED25, KIAA0319L, TNNT1, SLC39A13, PIK3C2A, STAT3, HK1, GNPTG, TMEM218, SMAD2, DHCR24, GNPTAB, ALS2, EXTL3, CSGALNACT1, EPG5,
NUP107, LFNG, POMT1, UGGT1, LIFR, CASZ1, TBX2, MEGF8, F8, SYNE1, FBN1, CANT1, ASPRV1, SDHB, WDR4, MAU2, PPFIA3, SMARCAD1, ANO5, GPC4, ECEL1, ERLIN2, RAPSN, TRMT2B, MED11,
MORC2, TCTN3, REL, NT5C2, PSAT1, CPT2, RIPPLY2, SPTAN1, SLC25A19, KMT2B, CCBE1, MYOD1, FKRP, ANTXR2, DONSON, SIN3A, CTCF, ZBTB20, LIPN, SRD5A3, BRF1, ALG2, FLVCR1, SYT2, PHF6,
RAB3GAP1, SLC39A8, HSPB8, UBA1, RTL1, IGHMBP2, MKS1, ADAMTS15, FBN2, PRG4, PMP22, DVL3, KCNAB2, IGF2, PSMB8, SDHA, SIGMAR1, GON7, ALAD, FKTN, UROS, CTSC, DAG1, SLC6A11, TUBB3,
DHODH, NALCN, ASXL1, PIGY, TNNT3, ECE1, PEX6, MUSK, KDM5B, MAPK1, RERE, CDH3, SPTLC2, EFNB1, TAF4, EZH2, CRPPA, SGCA, CHRNB1, SULT2B1, LMNA, SPTLC1, MECP2, MYL2, SUZ12,
ALPK3, HS2ST1, SEPSECS, DLG5, IDUA, KMT2A, COL11A2, NIPAL4, ACTA1, SLC25A46, FIG4, SIK3, DOK7, KRT1, TP63, SLC12A6, ERGIC1, SLC25A4, JUP, GDAP1, MESP2, CAMLG, MT-TE, POR, FBXO28,
SH3PXD2B, SPEN, WDR26, COL25A1, PLOD2, SLC10A7, CCDC22, KDM5C, TMEM70, RYR1, RPL17, SELENON, DSP, GPKOW, FEM1B, AUTS2, OSGEP, TPRKB, RYR3, INS, PSTPIP1, ITPR3, GJB6, PEX5, TMEM43,
TRPS1, BCAS3, ROR2, ZC4H2, NOD2, CHRNG, PRDM16, CDT1, NDRG1, SMG9, TRIM2, ORAI1, GPC3, JPH1, MAP3K20, WNT5A, ZNF469, ALDH18A1, RPL10, DHRSX, PDPN, NIPBL, GNS, APC2, LMBRD2,
ATR, PLOD1, B3GALT6, FHL1, LGI4, CTDP1, PLEKHG5, KLC4, HINT1, TMEM222, YRDC, TGFB2, ALG14, KIF22, PIK3R2, WSB2, DLK1, GDF5, PYCR1, LARGE1, FBXO11, GFM2, MBTPS2, VARS1, TBX6,
DHX16, EIF5A, IL6ST, BCOR, NDC1, HLA-DRB1, KRT14, CAPN3, INPP4A, COL17A1, ALG3, SNAP25, SNUPN, TBR1, COG5, CNTN1, CCN6, SPRTN, GJB1, ALOX12B, GFPT1, LAMB3, GMNN, INF2, SKI,
ANKLE2, CADM3, WDR73, RTTN, SCN4A, TFAP2A, ALX3, PRKCZ, NEFL, SPEG, JAG2, GNPAT, MEGF10, FGFR1, TNNI2, SDHD, CCR6, NUP133, SLC35A3, EMD, DNM2, PDXK, SMOC1, ATP5F1D, KY,
ERCC5, L1CAM, MYOT, MYL11, COL12A1, GLDN, DPAGT1, ORC4, KAT6B, DVL1, ATP6V1E1, MTMR14, UNC80, SDR9C7, BICD2, KRT16, KRT9, GJB2, OPA1, SPTBN4, PIGA, TDO2, ERI1, PRDM5, GTPBP2,
ASXL3, PLEC, IRF5, ELFN1, GABRD, DYRK1A, FDFT1, COL2A1, PYROXD1, DST, SYNE2, JARID2, POLR3GL, COL6A1, THOC2, TGFBR1, ATP13A2
